# ERN2 (endoplasmic reticulum to nucleus signaling 2)

Organism: Homo sapiens
Source: KEA3, BioGRID 2021 library
Content: binding partners from BioGRID

Interacting proteins (3):
- CSK (C-terminal Src kinase)
- ISYNA1 (inositol-3-phosphate synthase 1)
- PLEKHA4 (pleckstrin homology domain containing A4)
